Organism: Homo sapiens
Source: Harmonizome dataset DrugBank Drug Targets
Set type: drug
Association: protein-drug associations by manual literature curation
Measurement: association by literature curation

Genes (7):
F2, F7, F11, LRP1, GGCX, F10, F8

Gene set: Coagulation Factor IX
Link: http://www.drugbank.ca/drugs/DB00100
